Organism: Rattus norvegicus
Source: DrugCentral

Targets (5):
- Chrm1 (cholinergic receptor, muscarinic 1): pKi 9.59; gpcr
- Chrm2 (cholinergic receptor, muscarinic 2): pKi 9.15; gpcr
- Chrm3 (cholinergic receptor, muscarinic 3): pKi 9.92; gpcr
- Chrm4 (cholinergic receptor, muscarinic 4): pKi 9.28; gpcr
- Chrm5 (cholinergic receptor, muscarinic 5): pKi 9.07; gpcr

Compound: atropine
